L-ornithine biosynthetic process
Pseudomonas aeruginosa PAO1, Gene Ontology annotations

The chemical reactions and pathways resulting in the formation of ornithine, an amino acid only rarely found in proteins, but which is important in living organisms as an intermediate in the reactions of the urea cycle and in arginine biosynthesis.

Identifier: GO:0006592
Synonyms: ornithine anabolism; ornithine biosynthesis; ornithine formation; ornithine synthesis
Parent terms: is a ornithine metabolic process; is a amino acid biosynthetic process; is a non-proteinogenic amino acid biosynthetic process
Aspect: biological process
Evidence codes: IBA biological aspect of ancestor

Genes annotated directly (1):
- argJ (bifunctional ornithine acetyltransferase/N-acetylglutamate synthase): involved in, IBA
